# protein sulfation

Organism: Homo sapiens
Source: Gene Ontology annotations
Aspect: biological process
Evidence codes: TAS traceable author statement

The addition of a sulfate group as an ester to a protein amino acid.

Genes annotated directly (1):
- CHST4 (carbohydrate sulfotransferase 4): involved in, TAS PMID:10330415

Further genes annotated to more specific terms (2):
TPST1, TPST2

Identifier: GO:0006477
Synonyms: protein amino acid sulfation; protein amino acid sulphation
Parent terms: is a protein modification process; is a sulfation
Child terms with annotated genes: peptidyl-tyrosine sulfation (2)
